Cytobacillus firmus: curated Gene Ontology annotations
Source: UniProt-GOA
Evidence codes: ISS sequence or structural similarity

extracellular region (cellular component, GO:0005576)
- C0HLK6 (Subtilosin-A): located in, ISS
